Microglial cell, Embryonic prefrontal cortex
Homo sapiens, CellMarker 2.0

Cell Ontology: CL:0000129
Papers: A single-cell RNA-seq survey of the developmental landscape of the human prefrontal cortex. Nature 2018 (PMID 29539641)
Tissue: Embryonic prefrontal cortex
Condition: normal

Marker genes (497):
- TLN1: single-cell sequencing (PMID 29539641)
- MGAT4A: single-cell sequencing (PMID 29539641)
- C1QB: single-cell sequencing (PMID 29539641)
- TMT1A: single-cell sequencing (PMID 29539641)
- NNAT: single-cell sequencing (PMID 29539641)
- FOSB: single-cell sequencing (PMID 29539641)
- OTUD1: single-cell sequencing (PMID 29539641)
- TMIGD2 (transmembrane and immunoglobulin domain containing 2): single-cell sequencing (PMID 29539641)
- MFSD1: single-cell sequencing (PMID 29539641)
- OTULINL: reported as FAM105A; single-cell sequencing (PMID 29539641)
- NAA20: single-cell sequencing (PMID 29539641)
- BLVRB: single-cell sequencing (PMID 29539641)
- FXYD6: single-cell sequencing (PMID 29539641)
- NR4A1: single-cell sequencing (PMID 29539641)
- CD37 (CD37 molecule): single-cell sequencing (PMID 29539641)
- CNPY3: single-cell sequencing (PMID 29539641)
- TREM2: single-cell sequencing (PMID 29539641)
- BLNK: single-cell sequencing (PMID 29539641)
- CORO1A: single-cell sequencing (PMID 29539641)
- TLR10: single-cell sequencing (PMID 29539641)
- LTC4S: single-cell sequencing (PMID 29539641)
- NPC2: single-cell sequencing (PMID 29539641)
- ZFP36: single-cell sequencing (PMID 29539641)
- GLIPR1: single-cell sequencing (PMID 29539641)
- CD300A: single-cell sequencing (PMID 29539641)
- SLC9A9: single-cell sequencing (PMID 29539641)
- ITPR2: single-cell sequencing (PMID 29539641)
- VSIG4 (V-set and immunoglobulin domain containing 4): single-cell sequencing (PMID 29539641)
- SH2B3: single-cell sequencing (PMID 29539641)
- PPP1R18: single-cell sequencing (PMID 29539641)
- LST1: single-cell sequencing (PMID 29539641)
- CYBA: single-cell sequencing (PMID 29539641)
- IKZF1: single-cell sequencing (PMID 29539641)
- CD81: single-cell sequencing (PMID 29539641)
- ADISSP (adipose secreted signaling protein): single-cell sequencing (PMID 29539641)
- MRC1: single-cell sequencing (PMID 29539641)
- SOCS6: single-cell sequencing (PMID 29539641)
- TSC22D1: single-cell sequencing (PMID 29539641)
- C2: single-cell sequencing (PMID 29539641)
- ZFP36L1: single-cell sequencing (PMID 29539641)
- GYPC: single-cell sequencing (PMID 29539641)
- LPAR5: single-cell sequencing (PMID 29539641)
- SLCO2B1: single-cell sequencing (PMID 29539641)
- WAS: single-cell sequencing (PMID 29539641)
- CCND1: single-cell sequencing (PMID 29539641)
- DOCK8: single-cell sequencing (PMID 29539641)
- PTGS1: single-cell sequencing (PMID 29539641)
- IGFLR1: single-cell sequencing (PMID 29539641)
- SAT1: single-cell sequencing (PMID 29539641)
- C12orf75: single-cell sequencing (PMID 29539641)
- HLA-E: single-cell sequencing (PMID 29539641)
- EGR1: single-cell sequencing (PMID 29539641)
- C1QC: single-cell sequencing (PMID 29539641)
- BHLHE41: single-cell sequencing (PMID 29539641)
- DUSP1: single-cell sequencing (PMID 29539641)
- CSF3R: single-cell sequencing (PMID 29539641)
- PDK4: single-cell sequencing (PMID 29539641)
- RUBCNL: reported as KIAA0226L; single-cell sequencing (PMID 29539641)
- RPS6KA1: single-cell sequencing (PMID 29539641)
- BEX1: single-cell sequencing (PMID 29539641)
- TUBB3: single-cell sequencing (PMID 29539641)
- GSN: single-cell sequencing (PMID 29539641)
- TAGLN3: single-cell sequencing (PMID 29539641)
- FOLR2: single-cell sequencing (PMID 29539641)
- DYNLT1: single-cell sequencing (PMID 29539641)
- OCIAD2: single-cell sequencing (PMID 29539641)
- VMP1: single-cell sequencing (PMID 29539641)
- MAGED1: single-cell sequencing (PMID 29539641)
- CTSB: single-cell sequencing (PMID 29539641)
- NPL: single-cell sequencing (PMID 29539641)
- DAB2 (DAB adaptor protein 2): single-cell sequencing (PMID 29539641)
- SIGLEC8: single-cell sequencing (PMID 29539641)
- SP100: single-cell sequencing (PMID 29539641)
- CMTM7: single-cell sequencing (PMID 29539641)
- LYST: single-cell sequencing (PMID 29539641)
- HEXA: single-cell sequencing (PMID 29539641)
- NFIB: single-cell sequencing (PMID 29539641)
- MEIS2: single-cell sequencing (PMID 29539641)
- LINC01551: single-cell sequencing (PMID 29539641)
- FABP7: single-cell sequencing (PMID 29539641)
- ARHGAP4 (Rho GTPase activating protein 4): single-cell sequencing (PMID 29539641)
- CD84 (CD84 molecule): single-cell sequencing (PMID 29539641)
- ANXA11: single-cell sequencing (PMID 29539641)
- FBLN1: single-cell sequencing (PMID 29539641)
- GIMAP4: single-cell sequencing (PMID 29539641)
- TMEM52B (transmembrane protein 52B): single-cell sequencing (PMID 29539641)
- CEBPA: single-cell sequencing (PMID 29539641)
- LPCAT2: single-cell sequencing (PMID 29539641)
- PALD1: single-cell sequencing (PMID 29539641)
- LAMP2: single-cell sequencing (PMID 29539641)
- SLC7A8: single-cell sequencing (PMID 29539641)
- SORL1: single-cell sequencing (PMID 29539641)
- BRI3: single-cell sequencing (PMID 29539641)
- CAP1 (cyclase associated actin cytoskeleton regulatory protein 1): single-cell sequencing (PMID 29539641)
- ARRB2: single-cell sequencing (PMID 29539641)
- PLCB2: single-cell sequencing (PMID 29539641)
- LIPA: single-cell sequencing (PMID 29539641)
- PTPRC: single-cell sequencing (PMID 29539641)
- P2RX4: single-cell sequencing (PMID 29539641)
- HLA-C (major histocompatibility complex, class I, C): single-cell sequencing (PMID 29539641)
- ANXA4: single-cell sequencing (PMID 29539641)
- SFT2D1: single-cell sequencing (PMID 29539641)
- NRIP1: single-cell sequencing (PMID 29539641)
- TIMP2 (TIMP metallopeptidase inhibitor 2): single-cell sequencing (PMID 29539641)
- MEF2A: single-cell sequencing (PMID 29539641)
- FCGR1CP (Fc gamma receptor Ic, pseudogene): reported as FCGR1C; single-cell sequencing (PMID 29539641)
- STXBP2: single-cell sequencing (PMID 29539641)
- ABHD12: single-cell sequencing (PMID 29539641)
- PLD4: single-cell sequencing (PMID 29539641)
- NGRN: single-cell sequencing (PMID 29539641)
- ZFP36L2: single-cell sequencing (PMID 29539641)
- SCAMP2: single-cell sequencing (PMID 29539641)
- MYO1F: single-cell sequencing (PMID 29539641)
- SIRPA: single-cell sequencing (PMID 29539641)
- FPR1: single-cell sequencing (PMID 29539641)
- HTRA1: single-cell sequencing (PMID 29539641)
- TUBA1A: single-cell sequencing (PMID 29539641)
- CIAO2A: reported as FAM96A; single-cell sequencing (PMID 29539641)
- TNFRSF1B: single-cell sequencing (PMID 29539641)
- SLC15A3: single-cell sequencing (PMID 29539641)
- PDPN (podoplanin): single-cell sequencing (PMID 29539641)
- ABCG2: single-cell sequencing (PMID 29539641)
- MED12L: single-cell sequencing (PMID 29539641)
- RTN1: single-cell sequencing (PMID 29539641)
- RB1: single-cell sequencing (PMID 29539641)
- CD164: single-cell sequencing (PMID 29539641)
- DNAJB1: single-cell sequencing (PMID 29539641)
- CD53: single-cell sequencing (PMID 29539641)
- SWAP70: single-cell sequencing (PMID 29539641)
- FCGR3A: single-cell sequencing (PMID 29539641)
- CD36: single-cell sequencing (PMID 29539641)
- ARPC1B: single-cell sequencing (PMID 29539641)
- AOAH: single-cell sequencing (PMID 29539641)
- LAMP1: single-cell sequencing (PMID 29539641)
- KLF2: single-cell sequencing (PMID 29539641)
- STOM: single-cell sequencing (PMID 29539641)
- OLFML3: single-cell sequencing (PMID 29539641)
- ENTPD1: single-cell sequencing (PMID 29539641)
- IL10RA: single-cell sequencing (PMID 29539641)
- CREBL2: single-cell sequencing (PMID 29539641)
- WASF2: single-cell sequencing (PMID 29539641)
- PAG1: single-cell sequencing (PMID 29539641)
- GNAI2: single-cell sequencing (PMID 29539641)
- ZBTB20: single-cell sequencing (PMID 29539641)
- LOC100996255: single-cell sequencing (PMID 29539641)
- HCK: single-cell sequencing (PMID 29539641)
- MKNK1: single-cell sequencing (PMID 29539641)
- RAB29 (RAB29, member RAS oncogene family): single-cell sequencing (PMID 29539641)
- HCST: single-cell sequencing (PMID 29539641)
- CD68: single-cell sequencing (PMID 29539641)
- PLXDC2: single-cell sequencing (PMID 29539641)
- RASSF4: single-cell sequencing (PMID 29539641)
- PANTR1: reported as LINC01158; single-cell sequencing (PMID 29539641)
- CSF1R (colony stimulating factor 1 receptor): single-cell sequencing (PMID 29539641)
- TFEC: single-cell sequencing (PMID 29539641)
- RGS19: single-cell sequencing (PMID 29539641)
- CRYBB1: single-cell sequencing (PMID 29539641)
- RAPGEF6: single-cell sequencing (PMID 29539641)
- PFN1: single-cell sequencing (PMID 29539641)
- CMTM6: single-cell sequencing (PMID 29539641)
- LAPTM5: single-cell sequencing (PMID 29539641)
- SLC29A1: single-cell sequencing (PMID 29539641)
- DOCK2: single-cell sequencing (PMID 29539641)
- SERPINA1 (serpin family A member 1): single-cell sequencing (PMID 29539641)
- CH25H: single-cell sequencing (PMID 29539641)
- MAN2B1: single-cell sequencing (PMID 29539641)
- ABI3: single-cell sequencing (PMID 29539641)
- CASP1: single-cell sequencing (PMID 29539641)
- GGTA1: reported as GGTA1P; single-cell sequencing (PMID 29539641)
- MIR9-1HG: reported as C1orf61; single-cell sequencing (PMID 29539641)
- ATM: single-cell sequencing (PMID 29539641)
- IRF8 (interferon regulatory factor 8): single-cell sequencing (PMID 29539641)
- MIS18BP1 (MIS18 binding protein 1): single-cell sequencing (PMID 29539641)
- ZFHX3: single-cell sequencing (PMID 29539641)
- COLGALT1: single-cell sequencing (PMID 29539641)
- ATP2B1-AS1: reported as LINC00936; single-cell sequencing (PMID 29539641)
- RAB32: single-cell sequencing (PMID 29539641)
- FLI1: single-cell sequencing (PMID 29539641)
- VAMP8: single-cell sequencing (PMID 29539641)
- VSIR: reported as C10orf54; single-cell sequencing (PMID 29539641)
- GRN: single-cell sequencing (PMID 29539641)
- STAB1: single-cell sequencing (PMID 29539641)
- PSAP: single-cell sequencing (PMID 29539641)
- SOX4: single-cell sequencing (PMID 29539641)
- ITGAM: single-cell sequencing (PMID 29539641)
- POLD4: single-cell sequencing (PMID 29539641)
- IFITM2 (interferon induced transmembrane protein 2): single-cell sequencing (PMID 29539641)
- NR3C1: single-cell sequencing (PMID 29539641)
- LAT2: single-cell sequencing (PMID 29539641)
- HPGDS: single-cell sequencing (PMID 29539641)
- IER2: single-cell sequencing (PMID 29539641)
- CYFIP1: single-cell sequencing (PMID 29539641)
- MANBA: single-cell sequencing (PMID 29539641)
- RGS2: single-cell sequencing (PMID 29539641)
- FYB1: reported as FYB; single-cell sequencing (PMID 29539641)
- APBB1IP: single-cell sequencing (PMID 29539641)
- ITM2C: single-cell sequencing (PMID 29539641)
- SERPINF1: single-cell sequencing (PMID 29539641)
- IL16: single-cell sequencing (PMID 29539641)
- TLR7: single-cell sequencing (PMID 29539641)
- NFKBIA: single-cell sequencing (PMID 29539641)
- TMEM161B-DT: reported as TMEM161B-AS1; single-cell sequencing (PMID 29539641)
- MERTK: single-cell sequencing (PMID 29539641)
- MAST3: single-cell sequencing (PMID 29539641)
- PTPRZ1: single-cell sequencing (PMID 29539641)
- IGSF6: single-cell sequencing (PMID 29539641)
- HEXB: single-cell sequencing (PMID 29539641)
- MILR1: single-cell sequencing (PMID 29539641)
- NABP1: single-cell sequencing (PMID 29539641)
- CD4 (CD4 molecule): single-cell sequencing (PMID 29539641)
- RYR1: single-cell sequencing (PMID 29539641)
- NAGA: single-cell sequencing (PMID 29539641)
- GPX1 (glutathione peroxidase 1): single-cell sequencing (PMID 29539641)
- ADORA3: single-cell sequencing (PMID 29539641)
- RHOG: single-cell sequencing (PMID 29539641)
- FES: single-cell sequencing (PMID 29539641)
- JPT1: reported as HN1; single-cell sequencing (PMID 29539641)
- PAFAH1B3 (platelet activating factor acetylhydrolase 1b catalytic subunit 3): single-cell sequencing (PMID 29539641)
- CD24 (CD24 molecule): single-cell sequencing (PMID 29539641)
- BEX3: reported as NGFRAP1; single-cell sequencing (PMID 29539641)
- EVI2A: single-cell sequencing (PMID 29539641)
- CPED1: single-cell sequencing (PMID 29539641)
- SLC7A7: single-cell sequencing (PMID 29539641)
- BIN1: single-cell sequencing (PMID 29539641)
- RNASE6: single-cell sequencing (PMID 29539641)
- ITM2B (integral membrane protein 2B): single-cell sequencing (PMID 29539641)
- TMBIM1: single-cell sequencing (PMID 29539641)
- GNG7: single-cell sequencing (PMID 29539641)
- ATP6V0E1: single-cell sequencing (PMID 29539641)
- SFMBT2: single-cell sequencing (PMID 29539641)
- FMNL3 (formin like 3): single-cell sequencing (PMID 29539641)
- SGK1: single-cell sequencing (PMID 29539641)
- ANXA5: single-cell sequencing (PMID 29539641)
- TMEM35B: reported as ZMYM6NB; single-cell sequencing (PMID 29539641)
- TSPAN13: single-cell sequencing (PMID 29539641)
- ELAVL4: single-cell sequencing (PMID 29539641)
- ITGB2: single-cell sequencing (PMID 29539641)
- PTAFR (platelet activating factor receptor): single-cell sequencing (PMID 29539641)
- MPP1: single-cell sequencing (PMID 29539641)
- PSMB10: single-cell sequencing (PMID 29539641)
- TLR4: single-cell sequencing (PMID 29539641)
- OAS1 (2'-5'-oligoadenylate synthetase 1): single-cell sequencing (PMID 29539641)
- TCIRG1 (T cell immune regulator 1, ATPase H+ transporting V0 subunit a3): single-cell sequencing (PMID 29539641)
- GPR183: single-cell sequencing (PMID 29539641)
- NSG1: single-cell sequencing (PMID 29539641)
- FCER1G (Fc epsilon receptor Ig): single-cell sequencing (PMID 29539641)
- HAVCR2: single-cell sequencing (PMID 29539641)
- FABP5: single-cell sequencing (PMID 29539641)
- MBNL1: single-cell sequencing (PMID 29539641)
- ARHGDIB: single-cell sequencing (PMID 29539641)
- MS4A7: single-cell sequencing (PMID 29539641)
- DPP7: single-cell sequencing (PMID 29539641)
- CD14: single-cell sequencing (PMID 29539641)
- LAIR1 (leukocyte associated immunoglobulin like receptor 1): single-cell sequencing (PMID 29539641)
- MIR9-2HG: single-cell sequencing (PMID 29539641)
- CTSA: single-cell sequencing (PMID 29539641)
- ARHGAP12 (Rho GTPase activating protein 12): single-cell sequencing (PMID 29539641)
- GPM6A (glycoprotein M6A): single-cell sequencing (PMID 29539641)
- SYNE2: single-cell sequencing (PMID 29539641)
- RNF135: single-cell sequencing (PMID 29539641)
- ITGAX: single-cell sequencing (PMID 29539641)
- IFI16: single-cell sequencing (PMID 29539641)
- CD74: single-cell sequencing (PMID 29539641)
- CD83: single-cell sequencing (PMID 29539641)
- TAGAP: single-cell sequencing (PMID 29539641)
- GADD45B: single-cell sequencing (PMID 29539641)
- IL6ST: single-cell sequencing (PMID 29539641)
- OSTF1: single-cell sequencing (PMID 29539641)
- DBN1 (drebrin 1): single-cell sequencing (PMID 29539641)
- ALOX5AP: single-cell sequencing (PMID 29539641)
- PRR13: single-cell sequencing (PMID 29539641)
- UCP2: single-cell sequencing (PMID 29539641)
- RAB3IL1: single-cell sequencing (PMID 29539641)
- PLD3: single-cell sequencing (PMID 29539641)
- CTSS: single-cell sequencing (PMID 29539641)
- PTPN6: single-cell sequencing (PMID 29539641)
- ATP8B4: single-cell sequencing (PMID 29539641)
- HLA-B (major histocompatibility complex, class I, B): single-cell sequencing (PMID 29539641)
- LYN: single-cell sequencing (PMID 29539641)
- PTPRE: single-cell sequencing (PMID 29539641)
- LILRB4: single-cell sequencing (PMID 29539641)
- FCGRT: single-cell sequencing (PMID 29539641)
- CXCL16: single-cell sequencing (PMID 29539641)
- GATM: single-cell sequencing (PMID 29539641)
- PYCARD: single-cell sequencing (PMID 29539641)
- SCAF11: single-cell sequencing (PMID 29539641)
- P2RY13 (purinergic receptor P2Y13): single-cell sequencing (PMID 29539641)
- STMN1: single-cell sequencing (PMID 29539641)
- SPRED1: single-cell sequencing (PMID 29539641)
- FCGR2A: single-cell sequencing (PMID 29539641)
- C3AR1: single-cell sequencing (PMID 29539641)
- DOCK4: single-cell sequencing (PMID 29539641)
- EGR3: single-cell sequencing (PMID 29539641)
- LGMN (legumain): single-cell sequencing (PMID 29539641)
- CD63: single-cell sequencing (PMID 29539641)
- MGAT1: single-cell sequencing (PMID 29539641)
- JUN: single-cell sequencing (PMID 29539641)
- OLR1 (oxidized low density lipoprotein receptor 1): single-cell sequencing (PMID 29539641)
- GMFG: single-cell sequencing (PMID 29539641)
- ASAH1: single-cell sequencing (PMID 29539641)
- RNF130: single-cell sequencing (PMID 29539641)
- HERPUD1: single-cell sequencing (PMID 29539641)
- MYL12A: single-cell sequencing (PMID 29539641)
- CREG1: single-cell sequencing (PMID 29539641)
- A2M: single-cell sequencing (PMID 29539641)
- SELPLG (selectin P ligand): single-cell sequencing (PMID 29539641)
- IFI30: single-cell sequencing (PMID 29539641)
- GSTK1 (glutathione S-transferase kappa 1): single-cell sequencing (PMID 29539641)
- SMIM30: reported as LINC00998; single-cell sequencing (PMID 29539641)
- CTSL: single-cell sequencing (PMID 29539641)
- S100A11: single-cell sequencing (PMID 29539641)
- SYK (spleen associated tyrosine kinase): single-cell sequencing (PMID 29539641)
- CYBB: single-cell sequencing (PMID 29539641)
- CCR1: single-cell sequencing (PMID 29539641)
- RPAIN: single-cell sequencing (PMID 29539641)
- IFNGR1: single-cell sequencing (PMID 29539641)
- EGR2: single-cell sequencing (PMID 29539641)
- FCGR1A: single-cell sequencing (PMID 29539641)
- INPP5D: single-cell sequencing (PMID 29539641)
- MPEG1: single-cell sequencing (PMID 29539641)
- CCL4L2: single-cell sequencing (PMID 29539641)
- LY96 (lymphocyte antigen 96): single-cell sequencing (PMID 29539641)
- SLC29A3 (solute carrier family 29 member 3): single-cell sequencing (PMID 29539641)
- RIN2: single-cell sequencing (PMID 29539641)
- RBP1: single-cell sequencing (PMID 29539641)
- LOC100506388: single-cell sequencing (PMID 29539641)
- RNF213: single-cell sequencing (PMID 29539641)
- CD86: single-cell sequencing (PMID 29539641)
- GAS6: single-cell sequencing (PMID 29539641)
- BIN2: single-cell sequencing (PMID 29539641)
- NAIP: single-cell sequencing (PMID 29539641)
- LPIN2: single-cell sequencing (PMID 29539641)
- GGA2: single-cell sequencing (PMID 29539641)
- GNB4: single-cell sequencing (PMID 29539641)
- SAMSN1: single-cell sequencing (PMID 29539641)
- TAL1: single-cell sequencing (PMID 29539641)
- GSTA4: single-cell sequencing (PMID 29539641)
- ADRB2: single-cell sequencing (PMID 29539641)
- TMC6: single-cell sequencing (PMID 29539641)
- ARHGAP9: single-cell sequencing (PMID 29539641)
- TYROBP: single-cell sequencing (PMID 29539641)
- TM6SF1: single-cell sequencing (PMID 29539641)
- TMIGD3: single-cell sequencing (PMID 29539641)
- PARVG: single-cell sequencing (PMID 29539641)
- TMEM273 (transmembrane protein 273): reported as C10orf128; single-cell sequencing (PMID 29539641)
- RCN3: single-cell sequencing (PMID 29539641)
- AP1B1: single-cell sequencing (PMID 29539641)
- XBP1: single-cell sequencing (PMID 29539641)
- KLF6: single-cell sequencing (PMID 29539641)
- RHBDF2: single-cell sequencing (PMID 29539641)
- B2M: single-cell sequencing (PMID 29539641)
- PLVAP: single-cell sequencing (PMID 29539641)
- SYNGR2: single-cell sequencing (PMID 29539641)
- PRDX2: single-cell sequencing (PMID 29539641)
- LOC101929497: single-cell sequencing (PMID 29539641)
- CNN3: single-cell sequencing (PMID 29539641)
- PNMA1: single-cell sequencing (PMID 29539641)
- MLLT11: single-cell sequencing (PMID 29539641)
- MYH9: single-cell sequencing (PMID 29539641)
- SIPA1L2: single-cell sequencing (PMID 29539641)
- RUNX1: single-cell sequencing (PMID 29539641)
- TIPE2: single-cell sequencing (PMID 29539641)
- MYLIP: single-cell sequencing (PMID 29539641)
- IL13RA1: single-cell sequencing (PMID 29539641)
- VAV1: single-cell sequencing (PMID 29539641)
- HSPA1A: single-cell sequencing (PMID 29539641)
- MNDA: single-cell sequencing (PMID 29539641)
- MDK: single-cell sequencing (PMID 29539641)
- NCF4: single-cell sequencing (PMID 29539641)
- TPT1: single-cell sequencing (PMID 29539641)
- GPR34: single-cell sequencing (PMID 29539641)
- DNPH1: single-cell sequencing (PMID 29539641)
- APPL2: single-cell sequencing (PMID 29539641)
- IER3: single-cell sequencing (PMID 29539641)
- ADA2 (adenosine deaminase 2): reported as CECR1; single-cell sequencing (PMID 29539641)
- JUNB: single-cell sequencing (PMID 29539641)
- FCGR1BP: single-cell sequencing (PMID 29539641)
- PPT1: single-cell sequencing (PMID 29539641)
- SPP1: single-cell sequencing (PMID 29539641)
- MIR23AHG: single-cell sequencing (PMID 29539641)
- CPVL: single-cell sequencing (PMID 29539641)
- PDGFB: single-cell sequencing (PMID 29539641)
- CAPZB: single-cell sequencing (PMID 29539641)
- TUBB2B: single-cell sequencing (PMID 29539641)
- CYTH4: single-cell sequencing (PMID 29539641)
- SASH3: single-cell sequencing (PMID 29539641)
- IGF1: single-cell sequencing (PMID 29539641)
- SERPINB6: single-cell sequencing (PMID 29539641)
- SCG3: single-cell sequencing (PMID 29539641)
- CX3CR1: single-cell sequencing (PMID 29539641)
- IGFBPL1: single-cell sequencing (PMID 29539641)
- NCKAP1L: single-cell sequencing (PMID 29539641)
- IL17RA: single-cell sequencing (PMID 29539641)
- RNF13: single-cell sequencing (PMID 29539641)
- NR4A2: single-cell sequencing (PMID 29539641)
- CCL4: single-cell sequencing (PMID 29539641)
- GM2A: single-cell sequencing (PMID 29539641)
- GAA: single-cell sequencing (PMID 29539641)
- SRGN: single-cell sequencing (PMID 29539641)
- BCL11A (BCL11 transcription factor A): single-cell sequencing (PMID 29539641)
- HVCN1: single-cell sequencing (PMID 29539641)
- MSN: single-cell sequencing (PMID 29539641)
- YWHAQ: single-cell sequencing (PMID 29539641)
- ACY3: single-cell sequencing (PMID 29539641)
- DHRS3: single-cell sequencing (PMID 29539641)
- PPA1: single-cell sequencing (PMID 29539641)
- HCLS1 (hematopoietic cell-specific Lyn substrate 1): single-cell sequencing (PMID 29539641)
- ALOX5 (arachidonate 5-lipoxygenase): single-cell sequencing (PMID 29539641)
- GNG5: single-cell sequencing (PMID 29539641)
- SOX11 (SRY-box transcription factor 11): single-cell sequencing (PMID 29539641)
- RAB31: single-cell sequencing (PMID 29539641)
- SMAP2: single-cell sequencing (PMID 29539641)
- LINC01094: single-cell sequencing (PMID 29539641)
- RHOB: single-cell sequencing (PMID 29539641)
- FAM78A: single-cell sequencing (PMID 29539641)
- ATAT1: single-cell sequencing (PMID 29539641)
- GAL3ST4: single-cell sequencing (PMID 29539641)
- MAF: single-cell sequencing (PMID 29539641)
- LY86: single-cell sequencing (PMID 29539641)
- GLUL: single-cell sequencing (PMID 29539641)
- ACTR2 (actin related protein 2): single-cell sequencing (PMID 29539641)
- ADAM28: single-cell sequencing (PMID 29539641)
- RCSD1: single-cell sequencing (PMID 29539641)
- PLA2G7: single-cell sequencing (PMID 29539641)
- LPAR6: single-cell sequencing (PMID 29539641)
- ADAM9: single-cell sequencing (PMID 29539641)
- TGOLN2: single-cell sequencing (PMID 29539641)
- FTL: single-cell sequencing (PMID 29539641)
- TBXAS1: single-cell sequencing (PMID 29539641)
- CEBPD: single-cell sequencing (PMID 29539641)
- TSC22D3: single-cell sequencing (PMID 29539641)
- CTSD: single-cell sequencing (PMID 29539641)
- LCP1: single-cell sequencing (PMID 29539641)
- BST2: single-cell sequencing (PMID 29539641)
- CTSC: single-cell sequencing (PMID 29539641)
- SESN3: single-cell sequencing (PMID 29539641)
- REEP4: single-cell sequencing (PMID 29539641)
- TPP1: single-cell sequencing (PMID 29539641)
- RNASET2: single-cell sequencing (PMID 29539641)
- TACC1: single-cell sequencing (PMID 29539641)
- APOC1: single-cell sequencing (PMID 29539641)
- PLA2G15 (phospholipase A2 group XV): single-cell sequencing (PMID 29539641)
- BTG2: single-cell sequencing (PMID 29539641)
- DHRS9: single-cell sequencing (PMID 29539641)
- NEU1: single-cell sequencing (PMID 29539641)
- AIF1: single-cell sequencing (PMID 29539641)
- JAG1: single-cell sequencing (PMID 29539641)
- P3H2: single-cell sequencing (PMID 29539641)
- CCL3: single-cell sequencing (PMID 29539641)
- DCX (doublecortin): single-cell sequencing (PMID 29539641)
- SALL1: single-cell sequencing (PMID 29539641)
- IPCEF1: single-cell sequencing (PMID 29539641)
- B3GNT5: single-cell sequencing (PMID 29539641)
- NINJ1 (ninjurin 1): single-cell sequencing (PMID 29539641)
- H1-2: reported as HIST1H1C; single-cell sequencing (PMID 29539641)
- RBMS1: single-cell sequencing (PMID 29539641)
- HSPA1B: single-cell sequencing (PMID 29539641)
- PLTP: single-cell sequencing (PMID 29539641)
- FRMD4A: single-cell sequencing (PMID 29539641)
- TNFRSF1A: single-cell sequencing (PMID 29539641)
- SYT1: single-cell sequencing (PMID 29539641)
- TCF4: single-cell sequencing (PMID 29539641)
- RGS10: single-cell sequencing (PMID 29539641)
- SIGLEC10: single-cell sequencing (PMID 29539641)
- ELF1: single-cell sequencing (PMID 29539641)
- C3: single-cell sequencing (PMID 29539641)
- LINC00996: single-cell sequencing (PMID 29539641)
- FOS: single-cell sequencing (PMID 29539641)
- STING1: reported as TMEM173; single-cell sequencing (PMID 29539641)
- KCTD12: single-cell sequencing (PMID 29539641)
- LHFPL2 (LHFPL tetraspan subfamily member 2): single-cell sequencing (PMID 29539641)
- C1QA: single-cell sequencing (PMID 29539641)
- IL6R: single-cell sequencing (PMID 29539641)
- GALNT1: single-cell sequencing (PMID 29539641)
- ADAP2: single-cell sequencing (PMID 29539641)
- GPN3: single-cell sequencing (PMID 29539641)
- IRAG2: reported as LRMP; single-cell sequencing (PMID 29539641)
- TMEM119: single-cell sequencing (PMID 29539641)
- RGS1: single-cell sequencing (PMID 29539641)
- APLP2: single-cell sequencing (PMID 29539641)
- GPSM3: single-cell sequencing (PMID 29539641)
- EGFL7: single-cell sequencing (PMID 29539641)
- MGST2: single-cell sequencing (PMID 29539641)
- APOE: single-cell sequencing (PMID 29539641)
- TAPBP: single-cell sequencing (PMID 29539641)
- WDR91: single-cell sequencing (PMID 29539641)
- C5AR1: single-cell sequencing (PMID 29539641)
- NEAT1: single-cell sequencing (PMID 29539641)
- AXL: single-cell sequencing (PMID 29539641)
- P2RY12: single-cell sequencing (PMID 29539641)
- FGD2 (FYVE, RhoGEF and PH domain containing 2): single-cell sequencing (PMID 29539641)
- PFN2: single-cell sequencing (PMID 29539641)
- LIMS1: single-cell sequencing (PMID 29539641)
- NEUROD6: single-cell sequencing (PMID 29539641)
- PLEK: single-cell sequencing (PMID 29539641)
- TMSB15A: single-cell sequencing (PMID 29539641)
- CSRP2: single-cell sequencing (PMID 29539641)
